Pallister-Hall syndrome
Danio rerio, Alliance of Genome Resources disease annotations

A syndrome that is characterized by hypothalamic hamartoma, pituitary dysfunction, central polydactyly, and visceral malformations and has material basis in autosomal dominant heterozygous mutation in the GLI3 gene on chromosome 7p14.

Identifier: DOID:9248
Synonyms: CAVE complex; Cerebroacrovisceral Early Lethality Complex; Hypothalamic Hamartoblastoma, Hypopituitarism, Imperforate Anus, and Postaxial Polydactyly; Hypothalamic Hamartoblastoma Syndrome; hypothalamic hamartoblastoma syndromes; PHS
Parent terms: is a autosomal dominant disease; is a polydactyly; is a syndrome; is a hamartoma; is a hypothalamic neoplasm; is a Multiple Abnormalities
Child terms with annotated genes: Culler-Jones syndrome (2)
Evidence codes: IEA electronic annotation

Associated genes (1):
- gli3 (GLI family zinc finger 3): implicated via orthology, IEA based on GLI3 (Hsa), Gli3 (Mmu)

Further genes annotated to more specific terms (2):
- gli2b (GLI family zinc finger 2b)
- gli2a (GLI family zinc finger 2a)
